atrial heart septal defect 3
Homo sapiens, Alliance of Genome Resources disease annotations

An atrial heart septal defect type 3 that has material basis in heterozygous mutation in the myosin heavy chain-6 gene (MYH6) on chromosome 14q12.

Identifier: DOID:0110108
Synonyms: ASD3; atrial septal defect 3
Parent terms: is a atrial heart septal defect; is a genetic disease
Evidence codes: IAGP association of genotype and phenotype

Associated genes (1):
- MYH6 (myosin heavy chain 6): implicated, IAGP
